# basal dendrite morphogenesis

Organism: Bos taurus
Source: Gene Ontology annotations
Aspect: biological process
Evidence codes: IEA electronic annotation

The process in which the anatomical structures of a basal dendrite are generated and organized.

Genes annotated directly (1):
- TAOK2 (TAO kinase 2): involved in, IEA

Identifier: GO:0150019
Parent terms: is a dendrite morphogenesis; part of basal dendrite development
Child terms with annotated genes: basal dendrite arborization (1)
